Structure: AUAL
Species: Caenorhabditis elegans
Database: Alliance of Genome Resources curated wild-type expression
Description: Neuron, process runs with amphid processes but lacks cillialted ending
Identifier: WBbt:0003872
Parent terms: is a lateral ganglion left neuron; is a head neuron; is a AUA; is a embryonic cell

Genes expressed here (55):
- cam-1 (Tyrosine-protein kinase receptor cam-1): (Nematoda Life Stage, in situ reporter) PMID:10556063
- ceh-100 (Homeobox domain-containing protein): (L4 larva Ce, expression assay) PMID:32814896
- ceh-18 (Homeobox protein ceh-18;POU domain protein): (L4 larva Ce, in situ reporter) PMID:32814896
- ceh-21 (Homeobox protein ceh-21): (L4 larva Ce, in situ reporter) PMID:32814896
- ceh-30 (Homeobox protein ceh-30): (L4 larva Ce, in situ reporter) PMID:32814896
- ceh-38 (Homeobox protein ceh-38;One cut domain family member): (L4 larva Ce, in situ reporter) PMID:32814896
- ceh-39 (Homeobox protein ceh-39): (L4 larva Ce, in situ reporter) PMID:32814896
- ceh-41 (Homeobox domain-containing protein): (L4 larva Ce, in situ reporter) PMID:32814896
- ceh-44 (Homeobox protein cut-like ceh-44): (L4 larva Ce, expression assay) PMID:32814896
- ceh-48 (One cut domain family member): (L4 larva Ce, in situ reporter) PMID:32814896
- ceh-54 (Homeobox domain-containing protein): (L4 larva Ce, in situ reporter) PMID:32814896
- ceh-58 (Homeobox domain-containing protein): (L4 larva Ce, expression assay) PMID:32814896
- ceh-6 (Homeobox protein ceh-6): (Nematoda Life Stage, immunohistochemistry) PMID:11171402; (L4 larva Ce, in situ reporter) PMID:32814896
- ceh-74 (Homeobox domain-containing protein): (L4 larva Ce, in situ reporter) PMID:32814896
- ceh-82 (Homeobox domain-containing protein): (L4 larva Ce, in situ reporter) PMID:32814896
- ceh-88 (Homeobox domain-containing protein): (L4 larva Ce, in situ reporter) PMID:32814896
- ceh-89 (Homeodomain-only protein): (L4 larva Ce, expression assay) PMID:32814896
- che-7 (Innexin): (Nematoda Life Stage, in situ reporter) PMID:19621339
- csk-1 (Serine-threonine/tyrosine-protein kinase catalytic domain-containing protein;Tyrosine-protein kinase csk-1): (Nematoda Life Stage, in situ reporter) PMID:12527374
- cylc-2 (Lipoprotein): (Nematoda Life Stage, in situ reporter) PMID:19875417
- dkf-2 (Serine/threonine-protein kinase dkf-2): (Nematoda Life Stage, in situ reporter) PMID:19671928
- dop-6 (G-protein coupled receptors family 1 profile domain-containing protein): (Nematoda Life Stage, in situ reporter) PMID:27984591; (Nematoda Life Stage, in situ reporter) PMID:33378642
- eat-4 (Major facilitator superfamily (MFS) profile domain-containing protein;putative vesicular glutamate transporter eat-4): (Nematoda Life Stage, in situ reporter) PMID:9870947; (Nematoda Life Stage, in situ reporter) PMID:24243022; 1 more
- efn-2 (Ephrin RBD domain-containing protein): (Nematoda Life Stage, in situ reporter) PMID:23979582
- exc-7 (RRM domain-containing protein): (newly molted young adult hermaphrodite Ce, expression assay) PMID:32550450
- flp-10 (FMRF-Like Peptide): (Nematoda Life Stage, in situ reporter) PMID:15236235
- flp-11 (SPLDEEDFAPESPLQ-amide): (Nematoda Life Stage, in situ reporter) PMID:15236235
- flp-8 (FMRF-Like Peptide): (Nematoda Life Stage, in situ reporter) PMID:15236235; (Nematoda Life Stage, in situ reporter) PMID:28143932; 1 more
- flr-4 (Serine/threonine-protein kinase flr-4): (Nematoda Life Stage, in situ reporter) PMID:15647385
- gcy-12 (Receptor-type guanylate cyclase gcy-12): (Nematoda Life Stage, in situ reporter) PMID:26434723
- glr-4 (GLutamate Receptor family (AMPA)): (Nematoda Life Stage, in situ reporter) PMID:11222641; (Nematoda Life Stage, in situ reporter) PMID:33378642
- gpa-18 (G Protein, Alpha subunit): (Nematoda Life Stage, in situ reporter) PMID:33378642
- ida-1 (Receptor-type tyrosine-protein phosphatase-like ida-1): (Nematoda Life Stage, in situ reporter) PMID:11086294
- lin-41 (Protein lin-41): (Nematoda Life Stage, expression assay) PMID:35622497
- mbr-1 (Mblk-1-related factor 1): (Nematoda Life Stage, in situ reporter) PMID:33378642
- mgl-3 (G-protein coupled receptors family 3 profile domain-containing protein): (Nematoda Life Stage, in situ reporter) PMID:33378642
- mps-4 (MinK-related peptide, potassium channel accessory subunit protein 4): (Nematoda Life Stage, in situ reporter) PMID:15799965
- nhr-67 (Nuclear hormone receptor family member nhr-67): (Nematoda Life Stage, in situ reporter) PMID:19641012
- nlp-3 (Neuropeptide-Like Protein): (Nematoda Life Stage, in situ reporter) PMID:30677018
- npr-1 (Neuropeptide receptor npr-1): (Nematoda Life Stage, in situ reporter) PMID:28143932; (Nematoda Life Stage, in situ reporter) PMID:19349961; 1 more
- npr-17 (putative G-protein coupled receptor C06G4.5): (Nematoda Life Stage, in situ reporter) PMID:27194330
- npr-5 (G-protein coupled receptors family 1 profile domain-containing protein): (Nematoda Life Stage, in situ reporter) PMID:19356718
- nssp-62 (Neuropeptide-Like Protein): (Nematoda Life Stage, in situ reporter) PMID:19875417
- pnc-1 (nicotinamidase): (Nematoda Life Stage, in situ reporter) PMID:24753121
- rig-1 (neuRonal IGCAM): (Nematoda Life Stage, in situ reporter) PMID:19341471
- rig-6 (Contactin rig-6): (Nematoda Life Stage, in situ reporter) PMID:19341471
- ser-2 (G-protein coupled receptors family 1 profile domain-containing protein;Tyramine receptor Ser-2): (Nematoda Life Stage, in situ reporter) PMID:14568548
- src-1 (Tyrosine protein-kinase src-1): (Nematoda Life Stage, in situ reporter) PMID:12527374
- sre-4 (Serpentine Receptor, class E (Epsilon)): (Nematoda Life Stage, in situ reporter) PMID:19875417; (Nematoda Life Stage, in situ reporter) PMID:29293491
- tax-6 (Serine/threonine-protein phosphatase 2B catalytic subunit): (Nematoda Life Stage, in situ reporter) PMID:11879652
- tyra-3 (G-protein coupled receptors family 1 profile domain-containing protein): (Nematoda Life Stage, in situ reporter) PMID:21412235
- ugt-50 (Putative UDP-glucuronosyltransferase ugt-50;UDP-glucuronosyltransferase;glucuronosyltransferase): (Nematoda Life Stage, in situ reporter) PMID:15693946
- unc-103 (Cyclic nucleotide-binding domain-containing protein;Potassium voltage-gated channel unc-103): (Nematoda Life Stage, in situ reporter) PMID:16399684
- unc-9 (Innexin;Innexin unc-9): (Nematoda Life Stage, in situ reporter) PMID:19621339
- wrk-1 (Ig-like domain-containing protein): (Nematoda Life Stage, in situ reporter) PMID:19341471
